GO term: structural constituent of postsynaptic intermediate filament cytoskeleton
Species: Xenopus tropicalis
Database: Gene Ontology annotations
Description: The action of a molecule that contributes to the structural integrity of a postsynaptic intermediate filament cytoskeleton.
Identifier: GO:0099184
Parent terms: is a structural constituent of cytoskeleton; is a structural constituent of postsynapse
Aspect: molecular function
Evidence codes: IBA biological aspect of ancestor

Genes annotated directly (3):
- nefl (neurofilament light chain): enables, IBA
- nefh (neurofilament heavy chain): enables, IBA
- ina (internexin neuronal intermediate filament protein alpha): enables, IBA
